Transcription factor: TCF23 (transcription factor 23)
Species: Homo sapiens
Database: ChEA3 tissue library, cervix
Content: genes co-expressed with the factor in samples of this tissue

Co-expressed genes (300):
CFAP97D1, E2F3P2, ZNF716, TMEM106A, TMEM213, RP11-2I17.1, KCNJ6, KCNG4, RSPH3, AMD1P4, RP11-58E21.1, ZNF677, SLC60A1, RP11-586D19.1, TRAPPC4, SVOP, ATP1A4, ATP6V0D2, PANO1, USHBP1, ZBTB8B, CCDC30, DMC1, RP11-229P13.2, SLFN12L,
GUSBP5, C8orf34, ITIH5, TMEM266, MTND1P10, LY6G5C, CCDC24, ZC3H12D, RP11-648O15.1, CYP1A2, FAM221A, SLC24A4, SPACA9, PPM1K, ABHD1, AS3MT, SLC11A1, NIBAN3, TMEM130, SPN, PTPN2, ZNF567, RP3-499B10.3, SNX22, PRND,
ZNF713, XKR9, ZNF843, KCNA7, TSLIG3C, DLEC1, ZNF793, PDE4C, GABPB2, RPLP0P2, ZNHIT1, CPAMD8, SSTR2, MTFMT, C2orf81, PDCD6IPP2, AC009967.3, RP5-1000K24.2, PLA2G4C, SULT2A1, OTUD6A, ZNF835, C2orf92, ZNF90P3, AP006285.1,
AP006285.2, TBC1D27P, ZNF826P, DZANK1, IFT22, HMGB1P1, PCDHGA8, TAF8, CTB-134H23.3, WDR17, ZNF99, MYO1F, IGHVII-30-43, DDX50P1, TLR7, PABIR3, RP11-302B13.1, IPO5P1, OPA3, CCL16, ZNF829, NWD1, MYO18A, PSTPIP1, FREM2,
MITD1, CEP112, GTF2IRD2, ZNF101, ZNF490, ST18, CCDC150, FBXO27, ASPA, RP11-74M13.4, ZDHHC8BP, HSP90AB7P, ZNF726, SAG, ZNF430, DAND5, DDX25, CA5A, CNTNAP2, RP11-483K5.2, ZNF439, VSIG1, SLC14A1, SLC52A1, SNX29P2,
RP11-390M11.1, FBXO40, ZNF554, CFAP299, USP9Y, LYPD5, NOS2P3, C6orf141, ZNF20, SLC4A8, SYT5, PKNOX1, AC007040.11, MPIG6B, ATP1B2, ZNF875, EIF1AY, ZNF969P, SP140L, C12orf43, ACP3, BNIP3P37, AC000089.3, CD209, PCDHA9,
FCN1, TRIM69, WDR93, POTEE, FHIT, C2, RP11-34P1.1, ZNF253, RCSD1, POLN, ZNF264, CFAP107, INIP, ELF5, RP11-231P20.6, AC111200.2, ZNF432, PDE6A, ZNF556, LAMTOR5, CLEC1A, UPB1, CLEC3A, GLB1L3, PRSS27,
MYOG, COL9A1, ORAI2, BCORP1, LAIR1, SLC30A8, SLC19A3, PDE1B, CRX, SENP7, ZNF257, BCAS4, MAGEB10, AL354828.2, NMUR1, RP4-673D20.3, SCIMP, NDUFV3, GABRB3, GCC2, HAMP, AC008132.13, ZNF114, RP11-113I24.1, PRSS40A,
CCDC27, DEMA1, HLA-DQA1, AGXT, ZNF506, SLC7A7, ZNF90, GABRG3, ZNF321P, HINFP, RP11-820K3.3, TAPBPL, PGM5P2, ZNF846, AC024592.12, TNFRSF9, TSLIG1, CALCRL, LRRC57, BCAS1, DOCK8-AS1, AC092933.4, RAB21, BCDIN3D, OPRD1,
RINL, SOX11, SYP, CHST12, PNLIPRP1, DHODH, AK7, RPL26P19, LEP, XXBAC-BCX105G6.12, REXO1L1P, PCDH11X, MBD5, PYCARD, CDKAL1, ZNF429, NLGN4Y, ATG10, CRCP, SEC14L6, TIPE3, MRPL57, ADRA1A, COX18, CNKSR3,
HERC2P5, SAR1B, CALCOCO2, ZNF461, PCBD2, HELB, GPR85, HERC2P8, DNAH7, AC074019.2, TLR10, ZNF70, INSYN1, SLC30A2, ZNF487, SLC27A5, TRAPPC2, MYL10, HYLS1, STARD10, RHBDL2, PIWIL2, LRRC69, DCUN1D3, UGT1A1,
CHST5, DTNA, UBTFL9, WNT9B, RPS11P6, GFOD2, RUBCN, DYNC2LI1, PLEKHM1P1, ZSWIM7, USP8, RAB36, PLA2G7, MKNK1, EXOSC1, SCARF1, ZNF383, LRMDA, IKZF3, MGC2752, SRP72P2, SDS, CTB-50L17.14, OLA1P2, RP11-383G6.4
